# resistance to chemicals: increased (promazine)

Organism: Saccharomyces cerevisiae S288C
Source: Saccharomyces Genome Database phenotype annotations

Genes whose perturbation gives this phenotype (7):
- FPR4 (peptidylprolyl isomerase FPR4): null, classical genetics, increased tolerance to treatment with promazine at 100 μM, the MIC99 in liquid media PMID:28087837
- MSA1 (Msa1p): null, classical genetics, increased tolerance to treatment with promazine at 100 μM, the MIC99 in liquid media PMID:28087837
- RGT1 (Rgt1p): null, classical genetics, increased tolerance to treatment with promazine at 100 μM, the MIC99 in liquid media PMID:28087837
- PGD1 (Pgd1p): null, classical genetics, increased tolerance to treatment with promazine at 100 μM, the MIC99 in liquid media PMID:28087837
- RPD3 (histone deacetylase RPD3): null, classical genetics, increased tolerance to treatment with promazine at 100 μM, the MIC99 in liquid media PMID:28087837
- PUT3 (Put3p): null, classical genetics, increased tolerance to treatment with promazine at 100 μM, the MIC99 in liquid media PMID:28087837
- HOS2 (histone deacetylase HOS2): null, classical genetics, increased tolerance to treatment with promazine at 100 μM, the MIC99 in liquid media PMID:28087837

Parent terms: is a resistance to chemicals: increased
